Organism: Mus musculus
Source: Enrichr library Allen Brain Atlas
Set type: genes expressed above or below the brain average in a brain structure
Resource: http://www.brain-map.org/

Up-regulated or higher (301):
Trim10, Adgrf1, Ubqln2, Gng13, Krt16, Ccl1, Abcc4, Ints11, Drc11, Gtf2e1, Itpkb, Tekt1, Slc6a11, C9ORF117, Rassf7, Grin2d, Amhr2, Krt39, Cachd1, Pdcl2, Ltbp3, Tnfaip8, C20ORF96, Angpt4, S100a13,
Cdc25c, Susd2, Susd3, C12ORF29, Sema4g, Ebi3, Ccdc17, Slc8a3, Kat8, Vamp5, Col16a1, Omd, Smad9, Tmem192, Cubn, Efhc2, Ldlrad3, Pyy, Hmmr, En1, Adh4, Ptprm, Zfp426, Lhx1, Or56a4,
Cbln3, Orai1, Mab21l1, Gdpd3, Efhc1, Asl, ZNF773, Tmem121, Glra3, Wnt2, C2ORF70, Srl, Dnhd1, Carmil3, CYP2J2, Kcnb2, Bbs9, Atp13a2, Ttc21a, Pcdhb1, Gapt, Pla2g4f, Slc6a12, Myo7a, C6ORF118,
Mbd6, Vwa5b2, Slc2a2, Otoa, Agr3, Dtl, Wnt4, Kcnh8, Aldob, Rps18, Tcf7l2, Saxo4, Dnai1, Mier1, Fam3b, Itga8, Sntn, Nova1, C2ORF54, Batf, 1700024G13Rik, Rasef, Il18rap, Disp1, Paqr7,
Ccdc180, P4ha3, Ghr, Stk24, Gabpa, Ap1s2, Npas1, Anapc13, Lin28b, Mapkapk3, Lipt2, Xrra1, Zfp182, Acrv1, Rnh1, Trim66, Phox2a, Tmem177, Trim7, Clec5a, Polg2, Gkap1, Pou4f1, Rarres2, Fam167a,
Nbr1, Gpc5, Rpe65, Zfp142, Pdk3, Sdad1, Pla2g12a, Rwdd2a, Nup35, Cd83, Kcnk5, Styxl2, Frmpd2, Krt81, Pcsk6, ZNF688, Ppil6, Ceacam19, Zfhx3, Stil, Aldh1a3, Nodal, Vamp4, Usp39, Lrrc61,
Tent5d, Npb, Mospd3, Foxi3, Uap1l1, Ttc16, Paqr6, Dpy19l2, Gpc4, Scarf2, Sema6a, Ak7, Wdpcp, Ubr7, Miox, Ephb1, LOC730159, Lrrc36, ZNF558, Mzf1, Rbl2, Nt5c1a, Kif16b, Isl2, Zfp503,
Tex261, Col15a1, Nek11, Lrrc23, Plk5, Cdhr4, Fhl1, Crebl2, Heatr5a, Ttk, Enkur, Gsto2, Id2, Ccl28, Nr0b2, Fbxo36, Lrrc46, Slc22a6, Ubxn10, Ahctf1, ZNF358, Arhgap5, Ntn1, Sema7a, Ccne2,
Neto2, MGC50722, Klhl1, Cabp4, Acbd7, Myo1e, Taf15, Ttll10, Tcp11x2, Tmem220, Icmt, Plekhb1, Ms4a5, Rrp15, Uck1, Hmx1, Bnc2, Fam120c, Irx1, Rhcg, Spag5, Tmem212, Fbxl8, Asgr2, Sema4d,
Mis18bp1, Cbfb, Prdm16, KIAA1024L, Serpine2, Ephb3, Crygd, Ca9, LOC728763, Slc9a5, Clcnkb, Dnali1, Nphs1, Cdr2l, Oprl1, C2ORF40, Tulp3, Prmt2, Tmem39a, Cep192, Cfap100, Plscr5, Prss33, Hjurp, Tfcp2l1,
Dlec1, B3gnt5, Igsf9, Zic5, Rbm27, Lmf1, Paqr5, Hmgcll1, Myot, Lilrb4a, Trpv6, Nol7, Ube2e1, Pnliprp1, Mybph, Cyth3, Klhl6, Casp9, Prss41, Npm3, Prss42, Dnaaf4, Dnai3, C8g, Pip5kl1,
Col11a1, Tspan15, Pias3, Cd9, Spata18, TRIM6-TRIM34, Sema3f, Fads2, Hsf4, Ibsp, Psmb9, Esr1, Lrrc43, Cfap65, Dpep3, Ebf3, Corin, Trim21, Wnt3, Anxa2, Sema3b, Ugt2a2, Sncg, Cldn7, Tmem204,
Akap7

Down-regulated or lower (300):
Sgce, CYP3A5, Antxrl, Ccdc54, Gstm4, Dctpp1, Coq10b, Mylk3, Rars2, Ctsk, Vps37c, ZNF208, Slc45a2, Xkr8, Cox10, Dlat, Rps6kl1, Rasgrp4, Dmp1, Smc5, Mgst1, Sardh, L3mbtl3, Hacl2, Il18bp,
Slc44a4, Nasp, Yeats2, Anxa13, C1ORF54, Tpp1, Gimap6, Cd5, Mbl2, Pter, Cinp, C3ORF70, Ncstn, Hspb3, Sqor, Osbpl6, Rilpl2, MZT2A, Sirt5, Pla2g15, Thop1, Ndc80, Ncaph, Rnaseh2b, SI,
Rpl18a, F10, Jmjd8, Adpgk, Dpep1, Zbed3, Pan3, Gpx6, Comt, Ush1c, Hsd17b12, Atp10b, Sycp3, Morc1, Avpi1, Bhlha15, Sirt3, Yap1, Tnfaip8l1, Hinfp, C1qtnf7, Sbno2, Carm1, Areg, Dcxr,
Lmo7, Mpdu1, Azin1, Ppfia2, Ctsh, Hsd17b13, Upk3a, Sstr5, Ldoc1, Mstn, Myo1c, Mmp21, Prss23, Thpo, Vrk2, Ctse, Matn2, Lap3, DAZ2, Pah, Vps13c, Zdhhc4, Dpep2, ACSM2A, Hoga1,
Tmem219, Phospho2, UGT1A3, Chchd6, Vps4a, Oma1, Rpa3, Nmt2, Ccr9, Efl1, Rexo2, Mrpl12, Trh, Tfdp1, Kmt5c, Jaml, Hgfac, Nipsnap3a, Cdc20, Rin2, Sav1, Vma22, Svbp, Eaf2, Pus10,
Frem2, Stc1, Rbp3, Angpt1, Dtnbp1, Arhgap22, Ncr1, C11ORF24, Dnajb11, Fap, Hs1bp3, Armc7, Lancl2, Cyp26a1, Clvs2, Mmp20, Mypn, Armc5, Dhx30, Prr11, Derl2, Tcap, CHST6, Cimap1a, Nt5dc2,
Cdh17, Ercc3, Vps16, Kera, Tmem181a, Ifit2, Ube2f, Exosc6, Arhgap1, Mmp19, C1ORF35, Terf1, Otud6a, Ftcd, Slc68a1, Atp11b, Rrp36, Scara5, Zmat5, Rfesd, Inmt, Fgf3, Samd5, Rhebl1, Fbp2,
Lck, Slc16a8, Hyal3, Appbp2, Tmem9b, Hormad1, Myl6b, Mcee, Gask1a, Polr3f, Hfe, Shisa4, Pgls, Serpina10, Qtrt1, Vwa5b1, Eif3b, Tmem196, Upk1a, Rpap2, Cxcr2, Mageb16, Eif6, Wipf1, Cripto,
Stk4, Phf23, Col4a4, Tomm6, Ifrd2, Ebp, Uqcrq, Tgfbrap1, Riok2, Vav1, Ufsp1, Gpr22, Krcc1, Dhrs11, Sult1c2, Angpt2, Mgat1, Itgb3, Ttc22, TPD52L3, Tapbpl, Spata2l, Proz, Lox, Col5a2,
B3galnt1, Top3b, Lrrc58, Duoxa1, Nol3, DEFB116, Yipf4, Nucb2, OR51T1, Fgl1, Rhoh, Smyd4, C19ORF47, Fam110a, Bik, Mfap2, F9, C2ORF88, Necap2, Baiap2l1, Unc45a, Pfdn2, Fbrs, Fmo2, CST9L,
Shisa2, Luzp2, Arhgap24, Mchr1, Tmem114, Lpar3, Pdzrn3, Tmem185b, Ttl, Fam53a, Htr3a, Il27ra, Gtf3c5, Retreg1, Emcn, Cmpk1, Zfp296, Pard6g, Rala, Lyl1, Tmem202, Trpm6, Nab1, Fgd2, Nfu1,
Habp2, Grhl1, Bloc1s3, Wdr54, Lrrc8b, Coro1a, Tmem79, Arf6, Ahsg, Camk1g, Edaradd, Rab17, Vill, Bcl7c, Fbxo8, Arhgef3, Atp6v0a4, Magt1, Izumo1, Tada2a, Aurkb, Ikzf3, Ccdc28a, Dppa4, Rnf144b

Set: dorsolateral preisthmic part of periaqueductal gray
